RO0317884-000
Homo sapiens, Probes & Drugs

Targets (13):
- CCND1 (cyclin D1): biochemical pActivity 5.9
- CCNE1 (cyclin E1): biochemical pActivity 5.71
- CCNE2 (cyclin E2): biochemical pActivity 5.71
- CDK2 (cyclin dependent kinase 2): biochemical pActivity 5.71
- CDK4 (cyclin dependent kinase 4): biochemical pActivity 5.9
- EPHA5 (EPH receptor A5): inhibitor; biochemical pActivity 5.78
- PIK3CD (phosphatidylinositol-4,5-bisphosphate 3-kinase catalytic subunit delta): inhibitor; biochemical pActivity 6.83
- PRKACA (protein kinase cAMP-activated catalytic subunit alpha): biochemical pActivity 4.93
- PRKACB (protein kinase cAMP-activated catalytic subunit beta): biochemical pActivity 4.93
- PRKACG (protein kinase cAMP-activated catalytic subunit gamma): biochemical pActivity 4.93
- PRKCB (protein kinase C beta): biochemical pActivity 6.66
- PRKCG (protein kinase C gamma): biochemical pActivity 6.66
- TBK1 (TANK binding kinase 1): biochemical pActivity 5.57
